Organism: Mus musculus
Source: miEAA, KEGG mature

microRNAs (296):
mmu-let-7b-5p, mmu-let-7d-5p, mmu-miR-101a-3p, mmu-miR-103-3p, mmu-miR-105, mmu-miR-106a-5p, mmu-miR-10a-5p, mmu-miR-10b-5p, mmu-miR-1187, mmu-miR-1192, mmu-miR-1195, mmu-miR-1198-5p, mmu-miR-1199-5p, mmu-miR-122-5p, mmu-miR-124-3p, mmu-miR-124-5p, mmu-miR-125b-5p, mmu-miR-1264-3p, mmu-miR-126a-3p, mmu-miR-126a-5p, mmu-miR-128-3p, mmu-miR-129-1-3p, mmu-miR-129-2-3p, mmu-miR-129-5p, mmu-miR-133a-3p,
mmu-miR-134-5p, mmu-miR-136-5p, mmu-miR-137-3p, mmu-miR-139-5p, mmu-miR-141-3p, mmu-miR-142a-3p, mmu-miR-143-3p, mmu-miR-145a-5p, mmu-miR-146a-5p, mmu-miR-146b-5p, mmu-miR-148a-3p, mmu-miR-148b-3p, mmu-miR-149-5p, mmu-miR-150-5p, mmu-miR-151-5p, mmu-miR-152-3p, mmu-miR-155-5p, mmu-miR-15a-5p, mmu-miR-16-5p, mmu-miR-17-3p, mmu-miR-17-5p, mmu-miR-181a-5p, mmu-miR-182-5p, mmu-miR-185-5p, mmu-miR-1896,
mmu-miR-1898, mmu-miR-18a-5p, mmu-miR-190a-5p, mmu-miR-1912-3p, mmu-miR-1927, mmu-miR-1933-5p, mmu-miR-193b-3p, mmu-miR-1943-5p, mmu-miR-1955-3p, mmu-miR-1960, mmu-miR-1968-5p, mmu-miR-1971, mmu-miR-1981-5p, mmu-miR-199a-3p, mmu-miR-199b-3p, mmu-miR-19b-3p, mmu-miR-1a-3p, mmu-miR-1b-5p, mmu-miR-200a-3p, mmu-miR-200b-3p, mmu-miR-200c-3p, mmu-miR-203-3p, mmu-miR-204-5p, mmu-miR-205-5p, mmu-miR-206-3p,
mmu-miR-208a-5p, mmu-miR-20a-5p, mmu-miR-20b-5p, mmu-miR-211-5p, mmu-miR-214-3p, mmu-miR-216a-5p, mmu-miR-216b-5p, mmu-miR-219a-5p, mmu-miR-21a-5p, mmu-miR-22-3p, mmu-miR-22-5p, mmu-miR-221-3p, mmu-miR-222-3p, mmu-miR-223-3p, mmu-miR-24-3p, mmu-miR-26a-5p, mmu-miR-27b-3p, mmu-miR-28a-5p, mmu-miR-290a-5p, mmu-miR-291a-3p, mmu-miR-291b-3p, mmu-miR-292a-5p, mmu-miR-294-3p, mmu-miR-295-3p, mmu-miR-296-3p,
mmu-miR-297a-5p, mmu-miR-297b-3p, mmu-miR-297b-5p, mmu-miR-297c-5p, mmu-miR-298-5p, mmu-miR-29a-3p, mmu-miR-29b-1-5p, mmu-miR-29b-3p, mmu-miR-29c-3p, mmu-miR-301b-3p, mmu-miR-302a-3p, mmu-miR-302b-3p, mmu-miR-302d-3p, mmu-miR-3059-5p, mmu-miR-3062-5p, mmu-miR-3064-3p, mmu-miR-3064-5p, mmu-miR-3065-5p, mmu-miR-3067-5p, mmu-miR-3068-5p, mmu-miR-3072-3p, mmu-miR-3077-3p, mmu-miR-3082-5p, mmu-miR-3085-3p, mmu-miR-3086-3p,
mmu-miR-3087-3p, mmu-miR-3088-3p, mmu-miR-3089-5p, mmu-miR-3090-5p, mmu-miR-3095-5p, mmu-miR-3097-3p, mmu-miR-30a-5p, mmu-miR-30b-5p, mmu-miR-30c-5p, mmu-miR-30d-5p, mmu-miR-30e-5p, mmu-miR-31-5p, mmu-miR-3100-3p, mmu-miR-3102-5p, mmu-miR-3105-5p, mmu-miR-3106-5p, mmu-miR-3108-5p, mmu-miR-3110-5p, mmu-miR-320-3p, mmu-miR-324-3p, mmu-miR-326-3p, mmu-miR-327, mmu-miR-329-3p, mmu-miR-330-5p, mmu-miR-335-3p,
mmu-miR-337-3p, mmu-miR-338-3p, mmu-miR-339-5p, mmu-miR-340-5p, mmu-miR-342-3p, mmu-miR-342-5p, mmu-miR-343, mmu-miR-344d-3p, mmu-miR-344e-3p, mmu-miR-344f-3p, mmu-miR-344f-5p, mmu-miR-346-3p, mmu-miR-3470a, mmu-miR-3470b, mmu-miR-3473a, mmu-miR-3473b, mmu-miR-3473c, mmu-miR-3473d, mmu-miR-3475-3p, mmu-miR-34a-5p, mmu-miR-34b-5p, mmu-miR-3572-3p, mmu-miR-362-3p, mmu-miR-362-5p, mmu-miR-363-5p,
mmu-miR-369-3p, mmu-miR-374b-5p, mmu-miR-374c-5p, mmu-miR-377-3p, mmu-miR-378a-3p, mmu-miR-381-3p, mmu-miR-384-5p, mmu-miR-3964, mmu-miR-3971, mmu-miR-410-3p, mmu-miR-421-3p, mmu-miR-425-5p, mmu-miR-429-3p, mmu-miR-431-5p, mmu-miR-433-3p, mmu-miR-448-3p, mmu-miR-451a, mmu-miR-452-5p, mmu-miR-466a-3p, mmu-miR-466a-5p, mmu-miR-466b-3p, mmu-miR-466c-3p, mmu-miR-466d-3p, mmu-miR-466d-5p, mmu-miR-466e-3p,
mmu-miR-466e-5p, mmu-miR-466f, mmu-miR-466f-3p, mmu-miR-466f-5p, mmu-miR-466h-5p, mmu-miR-466i-3p, mmu-miR-466i-5p, mmu-miR-466j, mmu-miR-466k, mmu-miR-466l-3p, mmu-miR-466l-5p, mmu-miR-466m-3p, mmu-miR-466m-5p, mmu-miR-466n-3p, mmu-miR-466n-5p, mmu-miR-466o-3p, mmu-miR-466p-3p, mmu-miR-466p-5p, mmu-miR-466q, mmu-miR-467f, mmu-miR-467g, mmu-miR-486a-5p, mmu-miR-486b-5p, mmu-miR-490-3p, mmu-miR-494-3p,
mmu-miR-495-3p, mmu-miR-499-5p, mmu-miR-504-5p, mmu-miR-5098, mmu-miR-5101, mmu-miR-511-3p, mmu-miR-5113, mmu-miR-5114, mmu-miR-5125, mmu-miR-5127, mmu-miR-5133, mmu-miR-5135, mmu-miR-539-3p, mmu-miR-539-5p, mmu-miR-541-5p, mmu-miR-542-3p, mmu-miR-543-3p, mmu-miR-546, mmu-miR-551b-3p, mmu-miR-590-3p, mmu-miR-615-5p, mmu-miR-665-3p, mmu-miR-666-3p, mmu-miR-669a-3-3p, mmu-miR-669a-3p,
mmu-miR-669b-5p, mmu-miR-669c-3p, mmu-miR-669e-5p, mmu-miR-669f-3p, mmu-miR-669g, mmu-miR-669i, mmu-miR-669j, mmu-miR-669m-3p, mmu-miR-669m-5p, mmu-miR-669o-3p, mmu-miR-674-5p, mmu-miR-690, mmu-miR-692, mmu-miR-693-5p, mmu-miR-694, mmu-miR-703, mmu-miR-706, mmu-miR-708-5p, mmu-miR-709, mmu-miR-712-5p, mmu-miR-717, mmu-miR-741-3p, mmu-miR-743a-3p, mmu-miR-743b-3p, mmu-miR-744-5p,
mmu-miR-758-3p, mmu-miR-759, mmu-miR-760-5p, mmu-miR-762, mmu-miR-7a-1-3p, mmu-miR-7a-2-3p, mmu-miR-7b-5p, mmu-miR-804, mmu-miR-871-5p, mmu-miR-873a-5p, mmu-miR-874-3p, mmu-miR-875-3p, mmu-miR-876-5p, mmu-miR-878-5p, mmu-miR-882, mmu-miR-883a-3p, mmu-miR-883a-5p, mmu-miR-883b-3p, mmu-miR-9-5p, mmu-miR-93-5p, mmu-miR-96-3p

microRNA set: Ras signaling pathway
